Hearing Loss, Unilateral Sensorineural
Homo sapiens, Rat Genome Database disease ontology annotations

Partial or complete hearing loss in one ear resulting from damage to the COCHLEA and the sensorineural elements which lie internally beyond the oval and round windows. These elements include the AUDITORY NERVE and its connections in the BRAINSTEM.

Identifier: DOID:9005578
Synonyms: USNHL
Parent terms: is a sensorineural hearing loss; is a Unilateral Hearing Loss
Evidence codes: IAGP association of genotype and phenotype

Genes annotated directly (1):
- HLA-B (major histocompatibility complex, class I, B): IAGP PMID:2909230
